# response to peptide

Organism: Macaca mulatta
Source: Gene Ontology annotations
Aspect: biological process
Further genes annotated only to more specific terms: 507
Evidence codes: IEA electronic annotation

Any process that results in a change in state or activity of a cell or an organism (in terms of movement, secretion, enzyme production, gene expression, etc.) as a result of a peptide stimulus.

Genes annotated directly (1):
- FBN1 (fibrillin 1): involved in, IEA

Identifier: GO:1901652
Parent terms: is a response to chemical
Child terms with annotated genes: response to cytokine (507); cellular response to peptide (1)
